# ZNF234 (zinc finger protein 234)

Organism: Homo sapiens
Source: ChEA3 tissue library, lymphatic
Content: genes co-expressed with the factor in samples of this tissue

Co-expressed genes (300):
ZNF852, ZNF527, ZNF226, NUP88, NCOA3, LNPEP, ZNF250, ANKRD44, ZNF557, ZNF555, ZNF567, DCLRE1C, RBM41, ZNF619, TCEANC2, RP11-468E2.4, ZNF7, NCOR1, ZNF236, FNDC9, ZNF136, ZNF570, ZNF791, THRAP3, ZNF227,
XRN1, NME6, SLC4A1AP, ATF7IP, ZNF66, ZNF776, ZNF568, ALG11, ZNF225, RP11-449H3.3, WDR83, UBR2, ANKRD12, S100PBP, CENPC, SP140L, ZNF660, TIMM10B, ZNF346, ZNF33A, SCO1, GVINP1, TRAF3IP2, ZNF268, CCDC141,
ZNF708, GIN1, FAM221A, FAM13B, ZNF621, TUT4, ZNF253, SUPT20H, ZNF233, ZKSCAN3, SLC2A11, NFX1, ABHD18, AC141586.5, ZNF221, RP11-767N6.2, COL28A1, RFT1, NME9, TRIM38, RP11-16E23.4, AC017035.2, SCAPER, RHBDD1, MRE11,
TRNAU1AP, VPS33A, ZNF790, SNAPC3, RP11-286N22.8, PHC3, AP4E1, INPP5D, LYRM7, KCNH8, CYSLTR1, DDX50P1, ARID4B, ZNF530, PPP5D1P, SCAF11, TUBG1P, ATP9B, ZNF551, CNTRL, EXOG, ZNF407, RHD, AFG2A, ZNF35,
ZNF100, TYW5, SNTN, KDM4C, ARID1A, CTD-2179L22.1, P2RX5-TAX1BP3, SP100, ESCO1, TMEM154, BPTF, FUBP1, MTND1P10, CSNK1G3, NEMP2, MED17, SP110, ZNF836, ZSCAN12, DDX6, KDM5A, ZNF585A, ZNF626, DENND4A, INTS4,
HIF1AN, PRRC2C, DYM, ZNF714, COG2, MIER1, ZNF283, IL16, TMEM131L, NSUN4, VCPIP1, VTI1A, MYCBP2, SP4, FSAF1, RAB3IP, VPS13B, ZNF726, C4orf36, EMSY, HYLS1, TRMT2B, TCF23, SNX15, ZNF674,
CRACR2A, CEP44, DOCK8, FIP1L1, TMEM78, POLH, RP11-805L22.2, TMEM138, AFF3, AC109486.1, ZNF200, ITPR1, ZNF207, ODCP, AMER3, KLHL28, ZFP82, MSH3, NEMF, PHIP, CIDECP1, WDFY2, CCR6, PCDHA9, SPDYE9,
ATF7IP2, KIN, CTD-2245F17.3, CTD-2369P2.10, RP11-474L11.5, TCEANC, UBR1, NOS1, FMNL3, GIT2, RP11-480N24.4, ECD, RP11-391L3.5, GNL3L, PARP11, AP002381.2, HECTD4, GPR18, COL4A4, USP37, CTC-281F24.3, STAG1, SBNO1, TNRC6B, NPIPB9,
ACOXL, AC124914.3, ZNF396, RSBN1, C2CD3, TGS1, CYB5R5, FTO, XKR9, ITSN2, PHF20, LINC02898, CEP43, SPDYE8, TRIM34, ZKSCAN8, TRANK1, ZNF880, ZNF490, COX19, SYNRG, HTN3, AP3B1, PLA2G4D, DEPDC5,
CHD7, PPIAL4G, EYA3, ARL17B, HAUS8, RAD51C, SPG11, OR13I1P, PTK2B, MAT2B, PSD4, FLACC1, ZNF430, ZNF493, AGO3, MAST3, UTP23, KMT2E, JMJD1C, MS4A10, ZNF654, ZNF586, KCNN1, KICS2, RESF1,
RP11-244H3.4, SENP1, LRRC57, AL354828.2, LEMD3, ARID4A, INPP5B, UPF2, PXMP4, CTB-133G6.1, ZFP14, SECISBP2, RP3-472M2.2, SRCAP, AC002400.1, SPIN2A, RPS6KA5, ZDHHC4P1, AC016712.1, ZSCAN30, RP11-102M11.1, NSD1, FBXO38, DOC2A, ZNF45,
ORC4, RUNDC1, POLR1B, ZNF461, HERC4, SPICE1, ZBTB24, ZNF506, RBBP5, PDE12, CATSPER2, TAS2R31, ANGEL2, LRRC37A4P, SIN3A, WDR33, CLEC16A, KMT2A, SYT5, DOCK10, RP11-44D5.1, P2RX4, ZMYM5, CYP20A1, LDHAL6CP
